# IL4-mediated signaling events

Organism: Homo sapiens
Source: Harmonizome dataset PID Pathways
Set type: pathway
Association: protein-pathway associations from curated pathways
Measurement: association by literature curation

Genes (60):
- AICDA (activation induced cytidine deaminase)
- AKT1 (AKT serine/threonine kinase 1)
- ALOX15 (arachidonate 15-lipoxygenase)
- ARG1 (arginase 1)
- BCL6 (BCL6 transcription repressor)
- CBL (Cbl proto-oncogene)
- CCL11 (C-C motif chemokine ligand 11)
- CCL17 (C-C motif chemokine ligand 17)
- CCL26 (C-C motif chemokine ligand 26)
- CD40LG (CD40 ligand)
- CEBPB (CCAAT enhancer binding protein beta)
- COL1A1 (collagen type I alpha 1 chain)
- COL1A2 (collagen type I alpha 2 chain)
- DOK2 (docking protein 2)
- EGR2 (early growth response 2)
- ETS1 (ETS proto-oncogene 1, transcription factor)
- FCER2 (Fc epsilon receptor II)
- FES (FES proto-oncogene, tyrosine kinase)
- GRB2 (growth factor receptor bound protein 2)
- GTF3A (general transcription factor IIIA)
- HMGA1 (high mobility group AT-hook 1)
- IL10 (interleukin 10)
- IL13RA1 (interleukin 13 receptor subunit alpha 1)
- IL13RA2 (interleukin 13 receptor subunit alpha 2)
- IL2RG (interleukin 2 receptor subunit gamma)
- IL4 (interleukin 4)
- IL4R (interleukin 4 receptor)
- IL5 (interleukin 5)
- IRF4 (interferon regulatory factor 4)
- IRS1 (insulin receptor substrate 1)
- IRS2 (insulin receptor substrate 2)
- ITGB3 (integrin subunit beta 3)
- JAK1 (Janus kinase 1)
- JAK2 (Janus kinase 2)
- JAK3 (Janus kinase 3)
- LTA (lymphotoxin alpha)
- MAPK14 (mitogen-activated protein kinase 14)
- MTOR (mechanistic target of rapamycin kinase)
- MYB (MYB proto-oncogene, transcription factor)
- MYBL1 (MYB proto-oncogene like 1)
- OPRM1 (opioid receptor mu 1)
- PARP14 (poly(ADP-ribose) polymerase family member 14)
- PIGR (polymeric immunoglobulin receptor)
- PIK3CA (phosphatidylinositol-4,5-bisphosphate 3-kinase catalytic subunit alpha)
- PIK3R1 (phosphoinositide-3-kinase regulatory subunit 1)
- PTPN6 (protein tyrosine phosphatase non-receptor type 6)
- RETNLB (resistin like beta)
- RPS6KB1 (ribosomal protein S6 kinase B1)
- SELP (selectin P)
- SHC1 (SHC adaptor protein 1)
- SOCS1 (suppressor of cytokine signaling 1)
- SOCS3 (suppressor of cytokine signaling 3)
- SOCS5 (suppressor of cytokine signaling 5)
- SP1 (Sp1 transcription factor)
- SPI1 (Spi-1 proto-oncogene)
- STAT5A (signal transducer and activator of transcription 5A)
- STAT5B (signal transducer and activator of transcription 5B)
- STAT6 (signal transducer and activator of transcription 6)
- TFF3 (trefoil factor 3)
- THY1 (Thy-1 cell surface antigen)

Link: http://public.ndexbio.org/#/network/cff33f50-6193-11e5-8ac5-06603eb7f303
